Disease: mucopolysaccharidosis III
Species: Xenopus tropicalis
Database: Alliance of Genome Resources disease annotations
Description: A mucopolysaccharidosis characterized by a deficiency of the lysosomal enzyme resulting in incomplete breakdown of the heparan sulfate sugar chain.
Identifier: DOID:12801
Synonyms: acetyl CoA:alpha glucosaminide N-acetyltransferase deficiency; heparan sulfate sulfatase deficiency; Mucopolysaccharidosis 3; mucopolysaccharidosis, MPS-III; N-acetyl-alpha-D-glucosaminidase deficiencies; N Acetyl alpha D Glucosaminidase Deficiency
Parent terms: is a mucopolysaccharidosis
Child terms with annotated genes: mucopolysaccharidosis type IIIC (2); mucopolysaccharidosis type IIIB (1); mucopolysaccharidosis type IIIA (1); mucopolysaccharidosis type IIID (1)
Evidence codes: IEA electronic annotation

Associated genes (4):
- coasy (Coenzyme A synthase): implicated via orthology, IEA based on COASY (Hsa)
- gns (glucosamine (N-acetyl)-6-sulfatase): implicated via orthology, IEA based on GNS (Hsa), Gns (Mmu)
- naglu (N-acetylglucosaminidase, alpha): implicated via orthology, IEA based on NAGLU (Hsa), Naglu (Mmu) | marker via orthology, IEA based on NAGLU (Hsa)
- sgsh (N-sulfoglucosamine sulfohydrolase): implicated via orthology, IEA based on SGSH (Hsa), Sgsh (Mmu)

Further genes annotated to more specific terms (2):
hgsnatl hgsnat
